histone demethylase activity (H3-K27 specific) (GO:0071558)
Caenorhabditis elegans, WormEnrichr library GO Molecular Function GeneRIF Predicted zscore

Set type: genes predicted for the term from their co-expression with genes already linked to it

Genes (200):
adr-1, afd-1, ama-1, ani-1, apc-1, apc-17, apr-1, aspm-1, athp-2, atm-1, attf-2, attf-3, B0511.12, baz-2, bet-1, bet-2, bltp-2, bmk-1, brf-1, C06A5.3, C06B8.7, C35E7.5, C41D11.3, C50F2.2, C52B9.8,
cam-1, capg-1, cbp-1, ccar-1, cdc-25.2, cdc-5L, cdh-4, cec-5, cec-8, ced-5, ced-9, ceh-44, chd-1, chd-3, chd-7, chdp-1, citk-1, citk-2, clsp-1, cnt-2, coh-1, ctr-9, daf-15, dcap-2, dcr-1,
din-1, dip-2, dpy-21, dpy-22, dpy-26, dpy-27, dpy-28, ebax-1, edc-4, efl-1, egl-27, emb-5, epc-1, epg-7, evl-14, F12F6.1, F25B4.3, F44F1.6, F46H5.4, F53H1.4, F54B3.1, F59E12.9, fbxc-51, fcd-2, gcn-2,
gei-4, gei-6, gon-4, gsox-1, hcp-1, hcp-6, him-1, hmp-1, hmr-1, hrpr-1, hsr-9, icp-1, inx-3, isw-1, jhdm-1, jmjd-2, kle-2, knl-2, let-363, let-418, let-502, let-526, let-711, let-765, lex-1,
lin-12, lin-13, lin-15B, lin-36, lin-38, lin-49, lsy-12, mab-20, mcd-1, mcm-7, mel-28, mep-1, mes-3, mes-4, mig-38, mix-1, mrck-1, mtm-3, nfi-1, npp-10, npp-21, npp-3, nrd-1, nrde-3, pbrm-1,
pcmd-1, phf-10, phf-15, picd-1, pig-1, pis-1, pola-1, pole-1, pop-1, ppm-1.D, pqe-1, pqn-59, pqn-65, pqn-80, pqn-87, prp-3, prp-8, rad-54.L2, rbr-2, rgr-1, rha-1, rig-4, sas-7, sax-3, scc-1,
scc-3, sdc-1, sdc-3, set-16, set-2, set-26, set-5, sftb-1, sin-3, smc-3, smc-4, smgl-2, smk-1, smrd-1, snpc-4, snrp-200, sop-2, sop-3, spat-3, spdl-1, spr-4, spr-5, spt-5, src-1, ssl-1,
sur-2, swsn-1, swsn-4, swsn-7, T07F8.1, T24B8.7, taf-1, tam-1, teg-4, ten-1, thoc-2, tim-1, top-2, tres-1, trr-1, ubr-5, unc-40, unc-71, vab-1, wnk-1, xnp-1, xpo-1, Y79H2A.3, zen-4, ZK1053.4
